# Hemiplegic migraine

Organism: Homo sapiens
Source: Enrichr library Rare Diseases GeneRIF ARCHS4 Predictions
Set type: genes associated with a disease
Resource: https://www.ncbi.nlm.nih.gov/gene/about-generif

Genes (200):
ABCA2, ADAM11, ADCY1, ADGRB2, ADGRL1, ADORA1, AGAP2, AK5, APBB1, APLP1, ARHGEF25, ARHGEF4, ARNT2, ASPNAT, ATP1A2, ATP1A3, ATP1B2, ATP2B2, ATP2B3, ATP9A, B3GAT1, BRSK1, BSN, CA11, CABP1,
CADM2, CADM3, CALM1, CALM3, CAMK2A, CAMK2B, CAMK2N1, CAMKK2, CASKIN1, CCK, CEND1, CHD5, CHN1, CHRM1, CLIP3, CLSTN3, CNTNAP1, CORO2B, CPLX1, CPLX2, CPNE6, CTIF, DDN, DIRAS1, DIRAS2,
DLG4, DLGAP1, DNAJB2, DNAJC6, DNM1, DOCK3, DTNA, EPB41L1, FAIM2, FAM131B, FAM163B, FAM168A, FBXL16, GABBR1, GABBR2, GABRA1, GABRD, GALNT17, GAS7, GDI1, GNAO1, GPRC5B, GRIN1, GRIN2A, HAPLN4,
HCN2, HPCA, HPCAL4, IDS, IQSEC3, JPH3, KCNA1, KCNA2, KCNC1, KCNH3, KCNJ4, KCNJ9, KCNQ2, KCNS1, KCNT1, KIAA0513, KIF1A, KIF1B, KIF3C, KIF5A, KLC2, KNDC1, LGI3, LMTK3, LYNX1,
MAP1A, MAP3K10, MAPK8IP1, MAPK8IP2, MAPRE3, MAPT, MBP, MCF2L, MTSS2, MTURN, NAPB, NCDN, NCS1, NDRG2, NDRG4, NFASC, NGEF, NPTX1, NPTXR, NRGN, NRXN2, NXPH3, OLFM1, PACSIN1, PAQR6,
PCDHGC5, PDZD4, PEX5L, PHF24, PHYHIP, PIANP, PIP5K1C, PITPNM3, PKD1, PLEKHB1, PNMA8B, PPFIA4, PPP2R2C, PRKAR1B, PSD, PTGDS, RAB3A, RAB6B, RAP1GAP, RAPGEF4, RASGRF1, RBFOX1, RIMS3, RP5-1187M17.10, RPH3A,
RUNDC3A, SCAMP5, SCN1B, SCN2A, SCN2B, SCN4B, SEPTIN3, SEPTIN4, SEPTIN5, SLC12A5, SLC17A7, SLC1A2, SLC22A17, SLC25A23, SLC6A1, SLC6A17, SLC6A7, SLC8A2, SNAP25, SNAP91, SNCB, SNPH, SPTAN1, SPTBN4, SRCIN1,
STX1B, STXBP1, SULT4A1, SV2A, SV2B, SYN1, SYN2, SYNGR1, SYP, SYT1, SYT11, TEF, THRA, TMEM151B, TMEM59L, TMOD2, TOM1L2, TPPP, TUBB4A, UNC13A, UNC5A, VAMP2, VSNL1, YWHAG, YWHAH
